Organism: Candida albicans SC5314
Source: Gene Ontology annotations
Aspect: biological process
Evidence codes: IBA biological aspect of ancestor

Genes annotated directly (1):
- CAALFM_C406860CA (cytidine deaminase): involved in, IBA

GO term: deoxycytidine catabolic process
The chemical reactions and pathways resulting in the breakdown of deoxycytidine, 2-deoxyribosylcytosine, one of the four major nucleosides of DNA.
Identifier: GO:0006217
Synonyms: deoxycytidine breakdown; deoxycytidine catabolism; deoxycytidine degradation
Parent terms: is a deoxycytidine metabolic process; is a pyrimidine deoxyribonucleoside catabolic process
